GO term: corneocyte development
Species: Rattus norvegicus
Database: Gene Ontology annotations
Description: The process whose specific outcome is the progression of the corneocyte over time, from its formation to the mature structure. A corneocyte is the last stage of development of a keratinocyte where the keratinocyte flattens, loses its nucleus and eventually delaminates from the epidermis.
Identifier: GO:0003335
Parent terms: is a cell development; part of keratinocyte development
Child terms with annotated genes: corneocyte desquamation (2)
Aspect: biological process
Evidence codes: ISO sequence orthology

Genes annotated directly (2):
- Dnase1l2 (deoxyribonuclease 1 like 2): acts upstream of or within, ISO
- Psap (prosaposin): acts upstream of or within, ISO

Further genes annotated to more specific terms (2):
Abca12, Cdsn
